# muscle cell of abdominal 2 lateral transverse muscle 2

Organism: Drosophila melanogaster
Source: FlyBase phenotype annotations (phenotypic class, or the anatomical structure affected)

Any muscle cell (FBbt:00005074) that is part of some abdominal 2 lateral transverse muscle 2 (FBbt:00058538).

Genes whose perturbation gives this phenotype (4):
- Dr (Drop): Dr<Δ68> PMID:9486795
- insc (inscuteable): insc<P8> PMID:7615665
- drl (derailed): drl<R343> PMID:8787750; drl<R300> PMID:8787750
- ap (apterous): ap<P44> PMID:1524829; ap<hs.PB> PMID:1524829

Identifier: FBbt:00000722
Synonyms: A2 LT2 cell
Parent terms: is a muscle cell of A1-7 lateral transverse muscle 2; is a abdominal 2 lateral transverse muscle cell; part of abdominal 2 lateral transverse muscle 2
